hsa-miR-4476
Homo sapiens, Harmonizome dataset TargetScan Predicted Conserved microRNA Targets

Link: http://www.targetscan.org/cgi-bin/targetscan/vert_70/targetscan.cgi?mirg=hsa-miR-4476
Set type: microRNA
Association: target gene-microRNA associations predicted using conserved miRNA seed sequences
Measurement: association by computational motif search

Genes (395):
MLLT11, C1orf105, NABP2, ATAD2, UBXN1, ATP6AP1, PDE12, CALCA, TRRAP, CAMK2D, SPMIP5, GJA4, EBF2, TTLL7, NALF1, SMIM43, AMN1, CBY2, PCGF3, CSNK1E, ARL8B, EPHA8, DPYSL2, E2F2, GTF2A2,
SUOX, CERS5, DNASE2, CAP1, PXMP4, GPX2, VPS25, PRKCA, BMP3, ALS2, E2F3, NMRK1, CELF1, ZC4H2, SPRTN, TMEM138, FAM222A, OSBPL7, SMARCE1, SH2B3, ZMPSTE24, BDH2, ERMN, ENAH, HOXB4,
IREB2, ZSWIM5, LENG8, SPRED1, AQP9, CSDE1, CTDSPL, NSD2, SSH2, ZNF664, DTD2, CPD, CCBE1, MLLT6, BRK1, EFNB3, EIF2B3, RANBP10, USP25, CREB5, LSAMP, CHST11, NAB1, CHRDL1, OAS2,
ELAVL4, POU2AF1, METAP2, SNX6, ZFYVE27, FBXL7, CXCR6, FGFR2, CA5B, AMMECR1, GSE1, WDR48, SHMT2, NDST1, SLC34A1, PPP2R2D, SREK1IP1, FBXO40, NAV2, OGT, RIC3, DLG2, GALM, IKBKE, DNM1L,
RASAL1, PAX4, IQSEC2, SMAGP, CYP4F22, SF1, C9orf152, ZNF512, POU2F3, FAM110A, SMARCD1, NRXN2, DLL4, RAB6B, DNAJC11, IFFO2, MYT1, HYCC2, ADCY9, SLC71A2, ZNF827, TTC28, CEP44, BCAM, RPA1,
NDFIP1, STARD13, KREMEN1, NGDN, SRGAP2, JPH4, PARP8, XPO5, ACVR2B, TAL1, ZEB2, ENY2, ENSA, DCAF5, SEZ6L, AK4, RNF8, TIMP2, SCRN1, PHC2, NCOR2, CREBZF, NABP1, FAM219B, NALF2,
RAB5A, SP1, PIANP, TFCP2L1, GDI1, LGR6, SHISA9, APLN, EIF4H, FAABTP, SLC35E4, CAMK2B, GPATCH8, CHRM1, PHB1, SELP, PABPC1L2A, BRAP, KCNJ2, PPP2R5B, RUNX3, LAYN, MTFR1L, RPL13A, CLEC16A,
IL1A, BHLHE41, RBSN, ARF3, STX3, SLC2A3, GALNT1, WNT2B, MARCKSL1, PPIF, TMEM108, TRIM66, PTK2B, ANKRD28, CHEK1, TSPAN11, YWHAQ, ARNT, RANBP9, HOXC10, GPR173, PRSS46P, KAT6A, EEIG2, ZBTB7B,
COG3, USP12, TWF2, NAA60, RBMS1, KRT80, FAM169A, PLCXD3, WNT7B, FBRS, RHOF, CELF2, ADAM10, SFXN2, SYS1, SRF, ARPC4-TTLL3, LRRC8D, MKNK1, RALGAPA2, PEX19, LUC7L2, EPB41L1, MALT1, SRCIN1,
RAB11FIP5, NANP, MPRIP, CKB, SRSF3, FBXO41, AGAP3, CAPN1, SESTD1, HIC2, QKI, UPF1, KNCN, ALDH1L2, WNT1, NRSN2, EFNB1, MIP, SCAF8, OTULIN, SEMA4B, TRERF1, RETREG3, SEC24C, MAN1A2,
OSBP, KCTD7, ARL10, HPCAL4, CAMK1D, SORCS2, EHD3, SGPL1, SCML4, LINC02898, MAP3K14, MAP3K11, TNIP1, KIF13B, IKZF4, PRTG, MRPL17, SLC4A4, AXIN2, SHROOM3, MAG, NAV1, PLXNB2, AGBL4, CIT,
ANKRD13C, PDE1B, SLC68A1, ST6GAL1, VAT1, ZNF862, HR, TMEM121B, UBR2, CRTC1, TSC1, FKBP4, SPPL3, PSD4, PPARGC1B, RNF157, NCALD, ITGAL, DOK4, RASSF3, ZBTB7A, EGFL7, ANGEL1, PARD3B, MAFG,
XYLT1, IL21R, LINC03040, TSC22D4, RARG, KPNA6, HMGXB3, WAPL, NACC1, PTPA, BMPR2, COL4A4, WNT3A, ERGIC1, ZBTB7C, RPH3A, SHISA6, NRARP, TP53I11, CISD2, FOXN3, CACFD1, CCSER2, SC5D, TADA2B,
KCNA6, ETNK2, CFL1, KLF13, SOCS4, SLC2A1, GNE, SAP30BP, SLC6A17, FJX1, GPC1, ZXDC, CTDSP2, SNPH, PLXNA2, SLC25A11, ARHGAP31, SLC41A1, NUAK1, ELAVL2, CLMN, NMNAT1, SLC38A1, ADAMTS5, GATAD2B,
AK1, SOCS7, NHSL3, ABHD2, TSGA13, ELK4, IL6R, EEIG1, LRP8, FOSB, KIAA0232, YOD1, ANKRD52, ITPRIPL2, USP7, DIPK2B, PODNL1, ARHGEF12, SLC22A23, CASK, SSPN, SEPTIN6, PHF21A, RPS6KA3, BCL11B,
FGD4, ARK2C, PHLDA1, MICAL3, DLGAP2, PURB, C11orf87, NATD1, ZCCHC24, NSD1, WASF2, TRABD2B, DUSP16, ITIH5, NPAS3, NDOR1, FMNL3, TET3, DNAJC18, PLXNA4
